# protein kinase inhibitor activity

Organism: Xenopus laevis
Source: Gene Ontology annotations
Aspect: molecular function
Evidence codes: IEA electronic annotation

Binds to and stops, prevents or reduces the activity of a protein kinase.

Genes annotated directly (1):
- camk2n2.S (calcium/calmodulin-dependent protein kinase II inhibitor 2 S homeolog): enables, IEA

Further genes annotated to more specific terms (15):
- hexim1.L (hexamethylene bis-acetamide inducible 1 L homeolog)
- inka2.L (inka box actin regulator 2 L homeolog)
- inka1.S (inka box actin regulator 1S homeolog)
- pkib.L (protein kinase (cAMP-dependent, catalytic) inhibitor beta L homeolog)
- atad3a.L (ATPase family, AAA domain containing 3A L homeolog)
- pkig.L (protein kinase (cAMP-dependent, catalytic) inhibitor gamma L homeolog)
- cdknx.L (cyclin-dependent kinase inhibitor xic1 L homeolog)
- cdkn1a.S (cyclin-dependent kinase inhibitor 1A S homeolog)
- pkig.S (protein kinase (cAMP-dependent, catalytic) inhibitor gamma S homeolog)
- inka1.L (inka box actin regulator 1 L homeolog)
- pkia.S (protein kinase (cAMP-dependent, catalytic) inhibitor alpha S homeolog)
- cdkn1a.L (cyclin-dependent kinase inhibitor 1A L homeolog)
- atad3a.S (ATPase family, AAA domain containing 3A S homeolog)
- hexim1.S (hexamethylene bis-acetamide inducible 1 S homeolog)
- cdkn1b.S (cyclin-dependent kinase inhibitor 1B (p27, Kip1) S homeolog)

Identifier: GO:0004860
Parent terms: is a kinase inhibitor activity; is a protein kinase regulator activity
Child terms with annotated genes: protein serine/threonine kinase inhibitor activity (15)
